MP0001919 abnormal reproductive system
Mus musculus, Enrichr library MGI Mammalian Phenotype Level 3

Set type: genes associated with a phenotype

Genes (1231):
2610005L07Rik, Aaas, Abca1, Abca2, Abcb4, Abcd1, Abcg5, Abl2, Acadl, Acd, Ace, Ache, Ccr10, Acox1, Acr, Acrbp, Acsbg1, Acsl4, Actb, Acvr2a, Adad1, Adam17, Adam1a, Adam2, Adam24,
Adam3, Adamts2, Adamts1, Adcy10, Adcy3, Adcyap1, Adcyap1r1, Adgrg2, Adipoq, Adora2b, Adra1b, Adra2b, Adrm1, Aff1, Aff4, Afp, Agap2, Agfg1, Agtpbp1, Ahr, Aire, Akap1, Akap4, Akap9, Akr1c18,
Akt1, Alkbh1, Alm, Mak, Alpl, Alppl2, Ambp, Amhr2, Ank, ANRG2, Antxr1, Antxr2, Aod1a, Aod1b, Aod3, Ap3b1, Ap3d1, Apaf1, Aplnr, Aplp2, Apob, Apoca, Aprt, Aqp2, Aqp7,
Ar, Areg, Por, Arhgap1, Arhgdia, Arid4a, Arid5b, Arsb, Asph, Aspm, Asz1, Atcay, Ate1, Atf4, Atm, Atn1, Atp2a2, Atp2b2, Atp2b4, Atp7a, Atp7b, Atp8b3, Atrx, Atxn2, Atxn7,
Aurkc, Axd, Axin1, Axl, B3galnt1, B3gnt5, B4galnt1, B4galt1, BALN4, Bax, Baz1b, Bbs1, Bbs2, Bbs4, Bckdk, Bcl2l1, Bcl2l11, Bcl2l2, Bcl6, Bda, Bdnf, Bfo, Bicc1, Bld, Bmal1,
Bmp15, Bmp2, Bmp4, Bmp5, Bmp7, Bmp8a, Bmp8b, Bmpr1b, Boll, Brca1, Brca2, Brdt, Brwd1, Bsg, Bsx, Btn1a1, Btrc, Bub1b, C1galt1, Ca14, Ca2, Cables1, Cacna1a, Cacna2d2, Cacnb4,
Cacng2, Cadm1, Camk2g, Camk4, Capza3, Cask, Catsper1, Catsper2, Catsper3, Catsper4, Cav1, Cbs, Cbx3, Cby1, Ccdc62, Ccl2, Ccna1, Ccnb1ip1, Ccnb2, Ccnd1, Ccnd2, Ccne1, Ccne2, Ccs, Cd247,
Cd24a, Cd46, Cd59b, Cd9, Cdc20, Cdc25b, Cdc73, Cdh1, Cdh23, Cdk1, Cdk2, Cdk4, Cdk5rap2, Cdk6, Cdkn1b, Cdkn1c, Cdkn2a, Cdkn2c, Cdkn2d, Cdx2, Ceacam10, Cebpa, Cebpb, Celf1, Celf3,
Cenpb, Cfb, Cftr, Cga, Chd7, Chdh, Chek1, Chrna7, Chst15, Chst8, Chuk, Cib1, Cimap3, Cks2, Clcn1, Clcn2, Clcn3, Cldn11, Clgn, Clic4, Clip1, Cln3, Cln8, Clock, Cnot7,
Cnr1, cod, Col17a1, Col1a1, Col4a1, Cox7b, Cpeb1, Cplx1, Crem, Crisp1, crsp, Crtc1, Csf1, Csf1r, Csf2, Csn2, Csn3, Csnk2a2, Cstf2t, Ctcfl, Ctnna1, Ctnna2, Ctnnb1, Cux1, Cxcl12,
Cxcl14, Cxcl16, Cxcr4, Cyct, Cyp11b1, Cyp17a1, Cyp19a1, Cyp26b1, Cyp27b1, Cyp2j5, Cyp7b1, Dab1, Dact1, Dazl, Dbf, Dclk1, Dcx, DDE, Ddo, Ddr1, Ddr2, Ddx20, Ddx25, Ddx4, DFB,
Dgat1, Dhcr24, Cit, Dhh, Dicer1, Dido1, Dio3, Dkc1, Dkkl1, Dlgap5, Dlk1, Dll3, Dmbx1, Dmc1, Dmd, Dmrt1, Dmrtc2, Dnah1, Dnah11, Dnaja1, Dnajc6, Dnd1, Dnmt1, Dnmt3l, Dppa3,
Dppa4, Drd2, Dscam, Dse, DSPD, Duox2, Dync1h1, E2f1, E2f4, Ebf2, Edaradd, Efemp1, Efnb2, Egfr, Egln2, Egr1, Egr4, Ehd1, Ehd4, Eif2ak4, Eif2s2, Eif4g3, Elavl4, Elf5, Elmo1,
Elovl4, Elovl5, Emx1, En1, En2, Entpd5, eob, Eomes, Epha1, Epha4, Ephb6, Epn1, Erbb4, Ercc1, Ercc2, Errfi1, Espl1, Esr1, Esr2, Etl4, Etnk2, Etv4, Etv5, Evc, Evx2,
Ewsr1, Exo1, Eya1, Eya4, F10, F13a1, Fads2, Fanca, Fancc, Fancg, Fancl, Fasl, Fcer1g, Fech, Fecq1, Fecq2, Fecq3, Fecq4, Fes, Fga, Fgf23, Fgf6, Fgfr2, Fgfr3, Fgg,
Fhl5, Figla, Fign, FIT5, Fkbp4, Fkbp6, Flna, Fmn1, Fmn2, Fndc3a, Foxa2, Foxb1, Foxc1, Foxi1, Foxj1, Foxl2, Foxn1, Foxo3, Foxp3, Foxs1, FPW, FRG, Fshb, Fshr, FSQ,
Fus, Fut1, Fut2, Fyn, Fzd3, Fzd4, Gabbr1, Gabra1, Gabrb3, Gabrd, Gabrg2, Gadd45a, Gal3st1, Galnt3, Gamt, Gapdhs, Gata5, Gba2, Gcgr, Gdf5, Gdf7, Gdf9, Gfus, Ghr, Ghrhr,
Gja1, Gja4, Gjb2, Glb1, Gli2, Glra1, Glrb, Gmcl1, Gnao1, Gnaz, Gnpat, Gnrhr, Golga3, Gopc, Gpat4, Gpd2, Gpr149, Gpr3, Gprc6a, Gpx5, Gria3, Grid2, Grin1, Grm1, Gsn,
Gsta4, Gsx1, Gtsf1, Gusb, H1f0, H1f1, H1f2, H1f6, H1f7, H2-Ab1, H3f3a, Hba-x, Hcst, Hdac2, HDLK, HEM6, Herc2, Herc4, Hexa, Hexb, Hgs, HI, Hif1a, Hip1, Hjv,
Hk1, Hmga1, Hmga2, Hmgb2, Hmmr, Hmox1, Hmx3, Hnf1a, Hook1, Hoxa10, Hoxa11, Hoxa13, Hoxa9, Hoxb13, Hoxc6, Hoxd10, Hoxd11, Hoxd12, Hoxd13, Hoxd4, hpc, Hpgd, Hsd17b4, Hsf1, Hsf2,
Hspa2, Hspa4l, Hspe1-rs1, Hstx1, Htr2b, Htt, hubb, hug, hy2, Hydin, Idua, Ifng, Ifngr1, Igf1, Igf1r, Igf2r, Igfals, Ikbkg, Il10, Il11ra1, Il15, Il1rn, Il2rg, Il5, Il6st,
Immp2l, In(15)4H, INFT2, INFT3, INFT4, INFT5, INFT6, INFT7, INFT8, INFT9, Inha, Inhba, Inhbb, Inka1, Inpp5b, Insl3, Rif1, Insl6, Insr, Ip6k1, Iqcg, Irs2, Irs4, ITA, Itgb1, Itgb3,
Izumo1, Jag2, Jak2, Jam3, Jchain, jg, Jph3, Jsr, Jund, Kat6a, Elk1, Kcnj6, Kcnma1, Kcnn3, Kcnu1, Kdm1b, Kdm3a, Khdc3, Khdrbs1, Kif11, Kif18a, Kif1c, Mpp1, Kiss1r, Kitl,
kkt, Klf4, Klhl10, Kmt2a, Kmt2b, Kmt2c, Kmt2e, Krt8, L1cam, Lalba, Lamp2, Large1, Lats1, Lbr, Lcn2, Ldhc, Lep, Lepr, Lfng, Lgr4, Lhb, Lhcgr, Lhx9, Lif, Lig4,
Limk2, Lipc, Lipe, LITSQ, Lmna, Lmtk2, Lmx1a, Lpar3, Lpin1, Lpp, Lrp8, Lrpap1, LSGD9A, Lsr, Lum, Lvs, lz, Mab21l1, Mad2l2, Mael, Mafb, Magel2, Man2a2, Map1b, Map3k4,
Map7, Mapk8ip2, Marcksl1, Mark2, Mbd2, Mbtps1, Mc4r, Mcoln3, Mcph1, Mdc1, Mdk, Mecom, Med1, Mei1, MEI11B, MEI2-7, Mei4, MEI7, Meig1, Mep1a, Mep1b, Mfge8, Mgrn1, Mhstq1, Mhstq2,
Mir126a, Mir132, Mir212, Mitf, MIX, Mkks, Mlh1, Mlh3, Mmel1, Mmp12, Mmp14, Mmp9, mn, Mos, Mgat1, Mgat2, Morc1, Mors1, Mors2, Mov10l1, Mpz, Mrc1, Mre11a, Mrtfa, Msh4,
Msh5, Mst1r, Mt1, Mta2, Psap, Mtf2, Mthfd1, Muc16, Mug1, Mybl1, Myo6, Myo7a, NAD, Nanos2, Nanos3, Nat1, Nbn, Ncoa1, Ncoa2, Ncoa3, Ncoa6, Ndc1, Nectin2, Nectin3, Neil1,
Nek1, Neurl1a, Nf2, Nfatc3, Nfia, Nfkb2, Nherf1, Nhlh2, Nil, Nkd1, Nkd2, Nkx1-1, Nkx2-1, Nkx3-1, Nlgn1, Nlgn2, Nlrp3, Nlrp5, Nme1, Nobox, Myc, Nos1, Notch3, Npc1, Npepps,
Nphp1, Npm2, Cnp, Npr1, Npr2, Npr3, Npy1r, Npy4r, Nr0b1, Nr0b2, Nr1d1, Nr1h2, Nr1h3, Nr2c2, Nr2e1, Nr2f2, Nr3c1, Nr5a1, Nr5a2, Nr6a1, Nrarp, Nrg1, Nrip1, Nrp2, Nsun7,
Ntf3, Nuca, Numbl, Lnpk, Nxf2, Nxph1, Oas1d, Oaz3, Oca2, ocd, Ocln, Odf2, Ogt, Olfm1, olt, Ooep, Ophn1, Oprk1, Oprm1, Orch4, Orch5, Orq1, Orq2, Orq3, Otc,
Otog, Otx1, Otx2, Ovol1, Oxtr, P2rx1, Pa2g4, Padi6, Pafah1b1, Pafah1b2, Pah, Paip2, Pank2, Papolb, Parl, Parp1, Patz1, Pax1, Pax2, Pax6, Pax8, Pcna, Pcsk1, Pcsk2, Pcsk4,
Pcyt1a, Pcyt1b, Pde3a, Pde4d, Pdgfb, Pdgfra, Pdgfrb, Pdha1, Pea15a, Per1, Per2, Pex5, Pex7, Pfdn5, Pgap1, Ggt1, Pgk2, Pgm3, Pgr, Phb2, Pi4k2a, Pick1, Piga, Pin1, Pitx3,
Piwil1, Piwil2, Piwil4, Pkdrej, Pla2g10, Pla2g3, Pla2g4a, Pla2g6, Plag1, Plat, Plcb1, Plcd4, Pldi, Plekha1, Plg, Plin2, Pltp, Pms2, Poc1a, Pofut1, Polg, Poll, Rbp4, Pomgnt1, Poo,
Popoa, Postn, Pot1b, Pou1f1, Pou4f3, Pou5f2, Ppard, Pparg, Ppm1d, Ppp1cc, Ppp1r13l, Prdm1, Prdm14, Prdm9, Prdx4, Pregq1, Pregq2, Pregq3, Pregq4, Prf1, Prkaca, Prkar1a, Prkce, Pkd1, Prkdc,
Prkg1, Prl4a1, Prl8a2, Prlr, Prm2, Prm3, Prnd, Prnp, Prop1, Prss21, Psip1, Psmc3ip, Psmc4, Psme4, Ptch1, Ptdss2, Pten, Ptger2, Ptgfr, Ptgs1, Ptgs2, Pth2, Ptpn11, Ptprf, Ptprj,
Ptprs, Pttg1, Ptx3, Pxmp2, Pmp22, Tns1, Qki, Rab27a, Rabggta, Rad18, Rad21, Rad23b, Rad51c, Ramp2, Rap1b, Rara, Rarg, Rbl1, Rbpj, Rcan1, Rec8, Relb, Reln, REPRO10, REPRO13, REPRO14,
REPRO15, REPRO16, REPRO17, REPRO19, REPRO20, REPRO21, REPRO24, REPRO25, REPRO26, REPRO28, REPRO30, REPRO31, REPRO33, REPRO36, REPRO46, REPRO47, REPRO48, REPRO49, REPRO50, REPRO51, REPRO52, REPRO53, REPRO54, Ret, Rhbdf2,
Rhcg, Rimbp3, Rln1, rmy, Rnf17, Rnf212, Rnf8, Ror2, Rora, Rorb, Ros1, Rps6ka3, Rps6kb1, Rptor, Rsph1, Rspo1, Rspo2, Runx1t1, Rxfp1, Rxfp2, Rxra, Rxrb, Rybp, S1pr2, S1pr3, Safb,
Sat1, sb, Sbf1, SBSE, Scarb1, Scd1, Scmh1, Scn1a, Scyl1, seb, Selenop, Sephs1, Septin12, Septin4, Serpina5, Serpinc1, Serpine2, Sftpc, Sgo2a, Sgpl1, Sh2b1, Sh3pxd2b, Shank1, Sharpin, Shh,
shmy, Siah1a, SIMS, Sirt1, Sirt6, Six5, Slc11a2, Slc12a2, Slc12a6, Slc13a1, Slc14a1, Slc19a2, Slc25a31, Slc26a4, Slc26a8, Slc2a3, Slc2a8, Slc30a1, Slc30a4, Slc34a1, Slc35c1, Slc45a2, Slc4a2, Slc6a3, Slc6a6,
Slc7a7, Slc9a2, Slc9a3, Slc9c1, Smad1, Smad3, Smad5, Smad7, Smarca2, Smarcad1, Smarcb1, smc, Smc1b, Smcp, Smn1, Smpd1, Smtn, Snai2, Snap25, Sod1, Sohlh2, Xdh, Sox2, Sox3, Sox8,
Sp4, Spag16, Spag6, Spag9, Spam1, Spast, Spem1, Spesp1, Spmap2, Spo11, Spred2, Spta1, Sptb, Sptbn4, Src, Srd5a1, Ss18l1, St13, Stam, Stat3, Stat5a, Stat5b, stb, Stk11, Stk36,
Stk39, stm, Strbp, Stx2, Styx, Sulf1, Sulf2, Sult1e1, Sun1, Surf1, Suv39h1, SWM2, SWM6, Syce1, Syce2, Sycp1, Sycp2, Sycp3, Syt2, Syt7, Taf4b, Taf7l, Tal, Taldo1, Tarbp2,
Tbpl1, Tbpl2, Tbx15, Tbx6, Tcf3, Tcl1, Tcra-J, TCTE3, Tdrd1, Tdrd12, Tdrd6, Tdrd9, Tekt2, Tekt3, Tekt4, Terc, Tert, Tex11, Tex12, Tex14, Tex15, Tex19.1, Tgfbr3, Tgif1, Thbs1,
Thra, Thrsp, Tial1, Timp1, Timp3, Tiparp, Tkt, Tle5, Tlr6, Tmf1, TMGC28, Tmprss6, Tnf, Tnfaip6, Tnfrsf11a, Tnfsf11, Tnp1, Tnp2, Tns2, Top3b, tp, Tpgs1, Tpst1, Tpst2, Traf3ip2,
Traf4, Trim32, Trip13, TRL, Trp53bp1, Trp63, Trp73, Trpm6, Trpv6, Tshr, Tsix, Tsn, Tssk1, Tssk2, Tssk6, TTH, Ttpa, TWIT, Ty, Tyro3, Tyrobp, Tyrp1, Ubb, Ube2a, Ube2b,
Ube3a, Ubr2, Unc5c, uns, Usf2, Usp14, Utp14b, Vangl1, Vangl2, Vdac3, Vdr, Vegfa, Vezt, Vgf, Vipr2, Vps54, Vrk1, Vsx2, Wap, Whto, Wipf3, Wnt3a, Wnt7a, Wt1, Wwox,
Wwtr1, Xiap, Xpa, Xpl, Xrcc5, Xrcc6, Ybx2, Ybx3, Zan, Zar1, Zbtb16, Zbtb7b, Zeb1, Zfp105, Zfp143, Zfp148, Zfp36l2, Zfp384, Zfp830, Zfx, Zglp1, Zic3, Zmynd15, Zp1, Zp2,
Zp3, Zpbp, Zpbp2
